Organism: Rattus norvegicus
Source: Rat Genome Database disease ontology annotations
Evidence codes: IDA direct assay; ISO sequence orthology

Genes annotated directly (5):
- Apoe (apolipoprotein E): ISO from ClinVar PMID:10213549
- Psen2 (presenilin 2): ISO from ClinVar PMID:11723295
- App (amyloid beta precursor protein): ISO from ClinVar PMID:10097173
- Il1b (interleukin 1 beta): IDA PMID:23126199
- Psen1 (presenilin 1): ISO from ClinVar PMID:10643802

Further genes annotated to more specific terms (1):
Trem2

Disease: Presenile and Senile Dementia
Identifier: DOID:9000412
Parent terms: is a Alzheimer's disease
Child terms with annotated genes: Polycystic Lipomembranous Osteodysplasia with Sclerosing Leukoencephalopathy 2 (1)
